GO term: negative regulation of exit from mitosis
Species: Sus scrofa
Database: Gene Ontology annotations
Description: Any process involved in the inhibition of progression from anaphase/telophase (high mitotic CDK activity) to G1 (low mitotic CDK activity).
Identifier: GO:0001100
Synonyms: down regulation of exit from mitosis; down-regulation of exit from mitosis; downregulation of exit from mitosis
Parent terms: is a regulation of exit from mitosis; is a negative regulation of mitotic cell cycle phase transition
Regulates: negatively regulates exit from mitosis
Aspect: biological process
Evidence codes: IEA electronic annotation

Genes annotated directly (1):
- RGCC (regulator of cell cycle): involved in, IEA
